NONHSAG040787
Homo sapiens, miEAA, NPInter mature

microRNAs (5):
hsa-miR-141-3p hsa-miR-200a-5p hsa-miR-3167 hsa-miR-493-5p hsa-miR-876-5p
